coenzyme A metabolic process
Candida albicans SC5314, Gene Ontology annotations

The chemical reactions and pathways involving coenzyme A, 3'-phosphoadenosine-(5')diphospho(4')pantatheine, an acyl carrier in many acylation and acyl-transfer reactions in which the intermediate is a thiol ester.

Identifier: GO:0015936
Synonyms: CoA metabolism; coenzyme A metabolism
Parent terms: is a nucleoside phosphate metabolic process; is a sulfur compound metabolic process; is a purine-containing compound metabolic process
Child terms with annotated genes: coenzyme A biosynthetic process (6); coenzyme A catabolic process (1)
Aspect: biological process
Evidence codes: IEA electronic annotation

Genes annotated directly (1):
- HMG1 (hydroxymethylglutaryl-CoA reductase (NADPH)): acts upstream of or within, IEA

Further genes annotated to more specific terms (7):
CAALFM_C210060CA CAALFM_C305760WA CAALFM_C505130CA CAALFM_C602980CA CAB3 HAL3 PCD1
